Organism: Homo sapiens
Source: ChEA3 tissue library, lung
Content: genes co-expressed with the factor in samples of this tissue

Co-expressed genes (300):
SCAF11, ADAMTS20, OR51Q1, CT45A5, MMP20, ANKRD17, PRRC2C, ERC1, HNRNPA1P68, BPTF, KRT31, MTND4P26, CLDN1, ALMS1, ATRX, KIF21A, TAS2R30, ANKRD36, AKAP9, ZBED6, PLEKHA5, KDM5A, TET1, AEBP2, PHC3,
MTND6P18, FMO6P, HELZ, WNK1, RP11-1023L17.1, KMT2C, RFX7, CEP290, MGA, USP34, BOD1L1, ZNF236, RP11-1264N5.1, ZNF507, SOS1, RGPD8, ATAD2B, BIRC6, BAZ2B, CEP350, BRWD1, RP11-274B21.1, SETD2, TUT4, CLASP1,
DTX2P1, NF1, MTATP6P19, RIF1, SPDYE16, BRWD3, GXYLT1, A2ML1, KANSL1, MDN1, CHD6, PUS7L, ASH1L, KRT35, LCOR, ZNF782, NPR3, NIPBL, CHD9, CPLANE1, GOLGA6L2, ZNF75BP, UBN2, GOLGA6L7, ZNF407,
ANP32CP, TAS2R18P, KRT43P, BDP1, SUPT16HP1, PHIP, ZC3H13, ANKRD36B, ZNF292, RC3H1, TMEM117, LIG3, GCC2, ETV6, SMG1, NCOA6, PFN1P2, PHF14, RP11-210N13.1, ZMYM2, TNRC6B, TULP4, ATF7IP, VPS13B, KAT6B,
EP300, CEP192, LATS1, JMJD1C, PRR14L, HIVEP1, KMT2A, EMSY, CT45A10, MYCBP2, ERCC6L2, TPR, MED13, AC012513.4, ANKRD18A, TET2, GOLGB1, DICER1, RBM12B, PHF3, AC003958.1, KRT41P, ZNF460, AC007000.10, GPATCH2L,
ASTN2, CH17-472G23.4, ANKRD12, ARID1B, PDS5B, NSD3, SLC38A1, ZNF678, PCM1, SHPRH, SCAF8, ZC3H11A, TRIP11, USF3, R3HDM1, RANBP2, PGAP1, ZCRB1, MLLT10, TRPM7, MTND2P2, NSD1, ELK4, MDM4, KRIT1,
RP11-30B1.1, CHD7, SMG1P1, GOLGA4, LRRFIP1P1, PSMD10P1, RP11-382H24.2, AC090498.1, PPP1R9A, SETX, VPS13C, ZFC3H1, LRRC37A4P, UPF2, ZNF33A, MTR, YAF2, SIN3A, VPS13A, MTND6P8, ATM, ZNF146, SFT2D2, NBPF20, EIF5B,
LRRC37A2, NCOR1, FAM117B, MED13L, HERC1, MTND2P28, XRN1, NFAT5, FBXL4, ANKRD26, SIMC1, PHF20L1, VDAC1P13, INO80D, SMC6, UBR3, NCOA2, RBM26, MBD5, STK38L, ARID1A, DYNC2I1, MON2, DMXL1, CHD2,
PIKFYVE, N4BP2, SPDYE5, TSHZ2, PCLO, RP11-216M21.1, MUC16, NEMF, LRRC37B, PCNT, BRD10, TAOK1, ALG10B, PPHLN1, STRN, POLR2J3, ACAP2, ZBTB37, NBPF19, NUFIP2, GOLGA6L5P, HYDIN2, RBAK, CCDC144BP, SMAD2,
CPAP, TBL1XR1, BCL11A, RICTOR, SIPA1L3, LUC7L3, ZNF514, BLTP1, KNOP1P2, NBEAL1, ASXL2, OR5BH1P, BRAF, LRP6, RP11-619A10.1, RNF169, ZNF260, CENPC, ZKSCAN8, RP11-44F21.4, ZNF451, LRBA, FRYL, RP11-188C12.2, ITPR2,
NHLRC2, AC023283.1, SPG11, KB-1562D12.2, MAP3K2, SMC5, SMG1P5, LRIG2, SENP1, BTAF1, PPP1R12A, CNTRL, SMG1P3, AP000769.1, TLK2, REL, RP11-512F24.1, SDK1, SMG1P7, MAPK6P3, SP3, DMTF1, SETD5, ZNF780B, CCDC186,
POF1B, ESCO1, GTF3C3, FAM193A, MTND1P11, HECTD4, CDK12, ERCC6, CEP295, ZNF207, MKLN1, TUT7, ALOX12P2, SBNO1, DEPDC5, ARFGEF1, DDX3P1, ZNF384, HERC2P9, FUBP1, PATJ, ICE2, PTBP2, SACK1A, KNTC1

Transcription factor: ARID2 (AT-rich interaction domain 2)
